Organism: Homo sapiens
Source: ChEA3 tissue library, upper GI
Content: genes co-expressed with the factor in samples of this tissue

Co-expressed genes (300):
RP4-789D17.4, MTND6P24, AC068135.1, RPL5P16, OR4C7P, CARS1P1, TUBB4BP4, UBDP1, RP11-335M9.1, PSMC1P13, OR5M4P, MTND4P25, RP11-393N21.1, RP11-441A11.1, OR1G1, RPS27AP14, RP11-692E14.1, RP11-72H11.1, RP11-578F21.13, RPL35AP4, RP11-104D21.2, OR52P1, CTC-311G1.2, OR10X1, POLR2CP1,
RP11-654C22.1, RP5-926E3.1, DEFT1P2, OR5AM1P, RP11-583F24.5, NDUFB10P1, OR2T11, MTND2P39, RP5-1136G13.1, CCL1, RP11-278L15.3, PABPC1P6, RP11-497J7.4, PAGE1, LCE2A, RP11-512N21.1, CCT8L1P, SIGLEC30P, RP6-166C19.12, RP6-166C19.13, RP6-166C19.15, RP6-166C19.19, RP6-166C19.21, UBTFL3, MRPL57P1,
RP11-841C19.4, MRPS35P3, MEPE, RP11-380I20.2, EFCAB14P1, CTD-2089O24.2, OR4C1P, RP11-589C21.1, CTD-3051L14.13, RP5-1125M8.3, NDUFS5P6, MTND1P24, C10orf120, VN2R19P, CCT8L2, RP11-510M2.7, RP1-127L4.10, OR11Q1P, RNF19BPX, OR1A2, BTBD7P2, RP11-690C23.4, OR8X1P, RP11-30M20.1, CLK2P1,
RP11-25D10.1, NPBWR2, GML, MTND6P13, NXPE2P1, MSRB1P1, RP11-372E1.7, OR5H14, OR4G4P, RP11-228O6.2, RBPJP5, HMGB1P38, TRIML1, ALDH7A1P4, VN1R66P, CRIPTOP1, RP11-335L23.2, RP11-143H17.1, OR52R1, RP11-185H22.1, CNGA2, RP11-726G23.12, COX6CP12, RP11-107C16.2, SUN5,
RP11-313H3.1, CIR1P3, RP11-341B24.3, HMGB3P18, COX20P2, RP1-298M8.1, RP11-104C4.6, NMBR, RP11-72I18.1, SULT1D1P, OR5M9, CTD-2335O3.2, VDAC1P5, RP11-215G15.4, RP11-126O22.10, IFNWP9, RPS3AP9, SLC16A1P1, CYP2G2P, AC005229.5, PRPF38AP1, AF224669.3, RP4-591B8.3, RP11-605F14.2, RP3-450M14.1,
RP1-8B22.2, MAPKAPK5P1, CCER1, EIF1P2, BEND7P1, RP11-447G11.1, RP11-756P10.7, OR5A1, RP11-450H5.3, KRTAP12-1, RP11-142C4.5, RP11-146F11.4, TPRX2, TRDV2, CTD-2560C21.1, RP11-570J4.2, RP1-107N3.1, CABP5, CTC-281M20.3, MTND3P4, MTND4LP3, RPSAP64, MTND2P4, RP11-72M10.8, RP11-160N1.8,
SPANXN5, RP11-348M3.6, RP11-21I4.2, RP1-107N3.2, RP11-510I6.2, AC009541.1, RP4-654C18.1, SRIP2, OR1I1, RBM22P6, MTCO1P31, OR4M2, RP11-471M2.4, RP11-402G3.6, RP11-126O22.11, IFNA7, DEFB129, MTCYBP6, NDUFA5P9, RP11-241F15.5, AC024082.3, RPS7P2, RP3-354J5.3, PGGT1BP2, RP11-436M15.1,
GJA8, SNRPCP1, PRB4, RP11-265D19.7, RP11-665E10.1, PRODH2, MTCO2P21, DEFB112, AC000077.2, CTC-535M15.1, CTB-180A7.8, HMGB1P46, RP11-111F5.6, RP11-161P17.2, RP11-63A23.2, RP11-498E11.2, RP11-116B13.1, RPL31P53, CPXCR1, BCL2L12P1, RAC1P8, MARK2P11, TUBA3GP, RP11-507J18.1, SIGLEC20P,
CTD-3233P19.8, AC104389.32, RP11-180I4.1, PRAMEF15, CTD-2228K2.2, GALP, MTCO1P54, CYP11B2, MTND4LP2, SNURFL, RP11-289E15.1, OR8D4, OR51A3P, RP11-802H3.1, MTCO2P1, CRYGB, RP11-432M8.6, SNRPGP9, U66059.29, UGT2A2, RP11-219G17.6, CTC-457E21.5, AGGF1P7, OR2AO1P, SUMO2P13,
MTND5P8, RP4-792G4.3, RP11-571E6.4, MED15P5, NXPH1, RP11-483E23.9, SNRPEP6, MRPS15P1, RP11-10A14.8, CICP26, RP11-174O3.4, MTND2P9, PRAMEF30P, TIMM9P3, ZKSCAN8P2, MBD3L2, DPRXP6, RP11-347C12.12, RP11-435I10.3, OR4A44P, CBX3P8, OR9K2, NPM1P49, AP000889.1, OR52E2,
OR8V1P, XXBAC-B33L19.10, RP11-511I11.1, RP11-573M3.4, OR4B1, SSTR4, AC092580.1, OR52B4, RP11-80F22.8, SPMIP7, RP11-204E4.4, IGLV11-55, RP11-93B21.1, RARRES2P7, OR1X1P, SPINT4, MTND3P3, RP4-620E11.5, RP5-930J4.5, RP11-533F5.2, ZNF733P, OR9A1P, GABRA6, HMGB3P16, LRRC34P1,
RP11-636N17.1, AC007326.12, OR4K12P, RPL36P1, KRTAP12-2, SPATA31E3P, CSN2, RP4-799G3.1, IFNB1, OR12D2, RP11-63E16.1, RP4-592A1.4, CYP2C60P, OR4A40P, EBLN1, NDUFA5P8, CTD-2545G14.2, OR4A4P, ADIG, RP11-62H7.3, PPIAP33, RP11-483E23.3, OR8K2P, SERPINA2, DLEC1P1

Transcription factor: BSX (brain specific homeobox)
